Organism: Homo sapiens
Source: Probes & Drugs

Targets (6):
- ABCB11 (ATP binding cassette subfamily B member 11): cellular pActivity 5.03
- SSTR1 (somatostatin receptor 1): agonist; drug target
- SSTR2 (somatostatin receptor 2): agonist; drug target
- SSTR3 (somatostatin receptor 3): agonist; drug target
- SSTR4 (somatostatin receptor 4): biochemical pActivity 7.18
- SSTR5 (somatostatin receptor 5): biochemical pActivity 7.66

Compound: octreotide
